Disease: female-restricted Wieacker-Wolff syndrome
Species: Drosophila melanogaster
Database: Alliance of Genome Resources disease annotations
Description: A syndromic X-linked intellectual disability that has material basis in heterozygous mutation in the ZC4H2 gene on chromosome Xq11.
Identifier: DOID:0061015
Synonyms: WIEACKER-WOLFF SYNDROME, FEMALE-RESTRICTED; WRWFFR
Parent terms: is a syndromic X-linked intellectual disability; is a X-linked dominant disease
Evidence codes: IEA electronic annotation

Associated genes (1):
- CG13001 (uncharacterized protein): implicated via orthology, IEA based on ZC4H2 (Hsa)
